VIP+ BSPRY+ Layer 2-5 GABAergic Neuron CL0000617
Homo sapiens, Enrichr library Azimuth Cell Types 2021

Set type: marker genes of a cell type
Resource: https://azimuth.hubmapconsortium.org/

Genes (10):
CHRNA2 SLC22A3 ST18 SFMBT2 BSPRY VIP CA10 RGS16 SHISA8 PCDH7
